LUNG CANCER IN EVER SMOKERS
Homo sapiens, Enrichr library GWAS Catalog 2025

Set type: genes mapped to variants associated with a trait
Resource: https://www.ebi.ac.uk/gwas

Genes (120):
- HTR1E (5-hydroxytryptamine receptor 1E)
- HLA-DOB (major histocompatibility complex, class II, DO beta)
- FHL2 (four and a half LIM domains 2)
- APOM (apolipoprotein M)
- BTN2A1 (butyrophilin subfamily 2 member A1)
- PLD5 (phospholipase D family member 5)
- ZSCAN31 (zinc finger and SCAN domain containing 31)
- CACNA2D3 (calcium voltage-gated channel auxiliary subunit alpha2delta 3)
- TTC34 (tetratricopeptide repeat domain 34)
- ETAA1 (ETAA1 activator of ATR kinase)
- HLA-A (major histocompatibility complex, class I, A)
- CHRNB4 (cholinergic receptor nicotinic beta 4 subunit)
- ZNF184 (zinc finger protein 184)
- MPZL2 (myelin protein zero like 2)
- OR14J1 (olfactory receptor family 14 subfamily J member 1)
- RBMS3 (RNA binding motif single stranded interacting protein 3)
- RP1 (RP1 axonemal microtubule associated)
- ZSCAN23 (zinc finger and SCAN domain containing 23)
- H4C8 (H4 clustered histone 8)
- OR2B6 (olfactory receptor family 2 subfamily B member 6)
- BTNL2 (butyrophilin like 2)
- HLA-E (major histocompatibility complex, class I, E)
- PTGFR (prostaglandin F receptor)
- SMCO2 (single-pass membrane protein with coiled-coil domains 2)
- TP53BP1 (tumor protein p53 binding protein 1)
- AGR3 (anterior gradient 3, protein disulphide isomerase family member)
- MORF4L1 (mortality factor 4 like 1)
- NRXN1 (neurexin 1)
- TRPA1 (transient receptor potential cation channel subfamily A member 1)
- TSBP1 (testis expressed basic protein 1)
- TRIM27 (tripartite motif containing 27)
- AK9 (adenylate kinase 9)
- MRPL32 (mitochondrial ribosomal protein L32)
- MBOAT2 (membrane bound glycerophospholipid O-acyltransferase 2)
- MICA (MHC class I polypeptide-related sequence A)
- TCERG1L (transcription elongation regulator 1 like)
- BRCA2 (BRCA2 DNA repair associated)
- CTAGE15 (CTAGE family member 15)
- NOX3 (NADPH oxidase 3)
- DDR1 (discoidin domain receptor tyrosine kinase 1)
- SMAD2 (SMAD family member 2)
- FSHR (follicle stimulating hormone receptor)
- TCAF2 (TRPM8 channel associated factor 2)
- HLA-DPA1 (major histocompatibility complex, class II, DP alpha 1)
- EPHX2 (epoxide hydrolase 2)
- TRIM26 (tripartite motif containing 26)
- MOG (myelin oligodendrocyte glycoprotein)
- DNAJB4 (DnaJ heat shock protein family (Hsp40) member B4)
- H1-1 (H1.1 linker histone, cluster member)
- NKD2 (NKD inhibitor of Wnt signaling pathway 2)
- ADRA2C (adrenoceptor alpha 2C)
- LMNA (lamin A/C)
- HLA-DQA2 (major histocompatibility complex, class II, DQ alpha 2)
- CHRNA3 (cholinergic receptor nicotinic alpha 3 subunit)
- BTN3A2 (butyrophilin subfamily 3 member A2)
- H1-4 (H1.4 linker histone, cluster member)
- TNXB (tenascin XB)
- GALK2 (galactokinase 2)
- AHR (aryl hydrocarbon receptor)
- HMGN4 (high mobility group nucleosomal binding domain 4)
- SECISBP2L (SECIS binding protein 2 like)
- ITSN2 (intersectin 2)
- TMEM237 (transmembrane protein 237)
- ZDHHC11 (zDHHC palmitoyltransferase 11)
- ZNF311 (zinc finger protein 311)
- CD3E (CD3 epsilon subunit of T-cell receptor complex)
- ADCY8 (adenylate cyclase 8)
- EXOC2 (exocyst complex component 2)
- HECW1 (HECT, C2 and WW domain containing E3 ubiquitin protein ligase 1)
- KCNT2 (potassium sodium-activated channel subfamily T member 2)
- EFR3A (EFR3 homolog A)
- TRIM39-RPP21 (TRIM39-RPP21 readthrough)
- CSK (C-terminal Src kinase)
- OR2J3 (olfactory receptor family 2 subfamily J member 3)
- FADS2 (fatty acid desaturase 2)
- OR2J2 (olfactory receptor family 2 subfamily J member 2)
- CHRNA5 (cholinergic receptor nicotinic alpha 5 subunit)
- SLC44A1 (solute carrier family 44 member 1)
- SOX17 (SRY-box transcription factor 17)
- LPCAT1 (lysophosphatidylcholine acyltransferase 1)
- SCAND3 (SCAN domain containing 3)
- HLA-B (major histocompatibility complex, class I, B)
- DAXX (death domain associated protein)
- XPO7 (exportin 7)
- CLPTM1L (CLPTM1 like)
- SLC44A4 (solute carrier family 44 member 4)
- SCGN (secretagogin, EF-hand calcium binding protein)
- CEP170 (centrosomal protein 170)
- NOTCH4 (notch receptor 4)
- ADAMTS7 (ADAM metallopeptidase with thrombospondin type 1 motif 7)
- GIPC2 (GIPC PDZ domain containing family member 2)
- ABCA1 (ATP binding cassette subfamily A member 1)
- ACTRT2 (actin related protein T2)
- HLA-DQB1 (major histocompatibility complex, class II, DQ beta 1)
- HLA-DRA (major histocompatibility complex, class II, DR alpha)
- WNK1 (WNK lysine deficient protein kinase 1)
- DBT (dihydrolipoamide branched chain transacylase E2)
- HAPLN3 (hyaluronan and proteoglycan link protein 3)
- GOLGA6C (golgin A6 family member C)
- STRC (stereocilin)
- GALNT17 (polypeptide N-acetylgalactosaminyltransferase 17)
- OR2B2 (olfactory receptor family 2 subfamily B member 2)
- KIFC1 (kinesin family member C1)
- TRIM38 (tripartite motif containing 38)
- CLU (clusterin)
- CYP2A6 (cytochrome P450 family 2 subfamily A member 6)
- PLIN3 (perilipin 3)
- ATAD5 (ATPase family AAA domain containing 5)
- NCOA1 (nuclear receptor coactivator 1)
- H2AC6 (H2A clustered histone 6)
- ZBTB7C (zinc finger and BTB domain containing 7C)
- GABBR1 (gamma-aminobutyric acid type B receptor subunit 1)
- IRF4 (interferon regulatory factor 4)
- ZNF322 (zinc finger protein 322)
- DEPDC7 (DEP domain containing 7)
- AK5 (adenylate kinase 5)
- PRSS16 (serine protease 16)
- ABT1 (activator of basal transcription 1)
- XKR4 (XK related 4)
- CARMIL1 (capping protein regulator and myosin 1 linker 1)
